# MCM6 (minichromosome maintenance complex component 6)

Organism: Homo sapiens
Source: RegNetwork

Targets (27):
- CATSPERT (catsper channel auxiliary subunit tau)
- CCNA1 (cyclin A1)
- CDC45 (cell division cycle 45)
- CDC7 (cell division cycle 7)
- CDT1 (chromatin licensing and DNA replication factor 1)
- CRLS1 (cardiolipin synthase 1)
- DBF4 (DBF4-CDC7 kinase regulatory subunit)
- GMNN (geminin DNA replication inhibitor)
- IL36RN (interleukin 36 receptor antagonist)
- ING5 (inhibitor of growth family member 5)
- MCM10 (minichromosome maintenance 10 replication initiation factor)
- MCM2 (minichromosome maintenance complex component 2)
- MCM3 (minichromosome maintenance complex component 3)
- MCM4 (minichromosome maintenance complex component 4)
- MCM6 (minichromosome maintenance complex component 6)
- MCM7 (minichromosome maintenance complex component 7)
- MCM8 (minichromosome maintenance 8 homologous recombination repair factor)
- MLLT3 (MLLT3 super elongation complex subunit)
- ORC1 (origin recognition complex subunit 1)
- ORC2 (origin recognition complex subunit 2)
- ORC3 (origin recognition complex subunit 3)
- ORC4 (origin recognition complex subunit 4)
- ORC5 (origin recognition complex subunit 5)
- ORC6 (origin recognition complex subunit 6)
- PSMA1 (proteasome 20S subunit alpha 1)
- SCNM1 (sodium channel modifier 1)
- SMC1A (structural maintenance of chromosomes 1A)
